# 2,4-dienoyl-CoA reductase (NADPH) activity (GO:0008670)

Organism: Homo sapiens
Source: miEAA, GO Annotations indirect mature

microRNAs (31):
hsa-miR-4524b-5p, hsa-miR-4524a-5p, hsa-miR-503-5p, hsa-miR-107, hsa-miR-548f-3p, hsa-miR-646, hsa-miR-16-5p, hsa-miR-146a-5p, hsa-miR-15b-5p, hsa-miR-4773, hsa-miR-548e-3p, hsa-miR-146b-5p, hsa-miR-497-5p, hsa-miR-548a-3p, hsa-miR-15a-5p, hsa-miR-654-3p, hsa-miR-6844, hsa-miR-103a-3p, hsa-miR-6830-3p, hsa-miR-124-3p, hsa-miR-548az-3p, hsa-miR-511-5p, hsa-miR-5582-3p, hsa-miR-195-5p, hsa-miR-589-5p,
hsa-miR-551b-5p, hsa-miR-7153-5p, hsa-miR-548ar-3p, hsa-miR-374b-3p, hsa-miR-6838-5p, hsa-miR-424-5p
